Organism: Homo sapiens
Source: miEAA, GO Annotations indirect mature

microRNAs (193):
hsa-miR-3121-5p, hsa-miR-3612, hsa-miR-1255b-5p, hsa-miR-891b, hsa-miR-539-5p, hsa-miR-128-3p, hsa-miR-497-5p, hsa-miR-4678, hsa-miR-514b-5p, hsa-miR-8062, hsa-miR-20a-5p, hsa-miR-1293, hsa-miR-6757-5p, hsa-miR-18b-5p, hsa-miR-548m, hsa-miR-3185, hsa-miR-4739, hsa-miR-1285-3p, hsa-miR-520a-3p, hsa-miR-4506, hsa-miR-6512-3p, hsa-miR-487a-5p, hsa-miR-548az-5p, hsa-miR-4740-3p, hsa-miR-548t-5p,
hsa-miR-4668-5p, hsa-miR-125a-3p, hsa-miR-26b-5p, hsa-miR-1247-3p, hsa-miR-17-5p, hsa-miR-3665, hsa-miR-4302, hsa-miR-520c-3p, hsa-miR-195-5p, hsa-miR-548g-5p, hsa-miR-6854-5p, hsa-miR-363-5p, hsa-miR-4483, hsa-miR-122-5p, hsa-miR-3919, hsa-miR-6745, hsa-miR-371b-5p, hsa-miR-548au-3p, hsa-miR-432-3p, hsa-miR-27b-3p, hsa-miR-302a-3p, hsa-miR-218-5p, hsa-miR-6885-3p, hsa-miR-6752-5p, hsa-miR-19b-3p,
hsa-miR-6829-3p, hsa-miR-6862-5p, hsa-miR-548ac, hsa-miR-5001-3p, hsa-miR-649, hsa-miR-4777-3p, hsa-miR-6717-5p, hsa-miR-744-3p, hsa-miR-4781-3p, hsa-miR-2682-5p, hsa-miR-135b-3p, hsa-miR-106b-5p, hsa-miR-424-5p, hsa-miR-650, hsa-miR-20b-5p, hsa-miR-6838-5p, hsa-miR-34a-5p, hsa-miR-4710, hsa-miR-6740-5p, hsa-miR-4756-5p, hsa-miR-5004-3p, hsa-miR-4252, hsa-miR-34c-5p, hsa-miR-513c-5p, hsa-miR-520b-3p,
hsa-miR-548z, hsa-miR-520e-3p, hsa-miR-4465, hsa-miR-2278, hsa-miR-29a-3p, hsa-miR-508-5p, hsa-miR-513a-5p, hsa-miR-574-5p, hsa-miR-3200-5p, hsa-miR-92a-3p, hsa-miR-1827, hsa-miR-622, hsa-miR-6849-3p, hsa-miR-6842-5p, hsa-miR-6791-3p, hsa-miR-1976, hsa-miR-4684-3p, hsa-miR-4735-3p, hsa-miR-4316, hsa-miR-7703, hsa-miR-548aj-5p, hsa-miR-6732-5p, hsa-miR-106a-5p, hsa-miR-3945, hsa-miR-520d-3p,
hsa-miR-6883-5p, hsa-miR-509-3p, hsa-miR-616-5p, hsa-miR-373-5p, hsa-miR-4804-3p, hsa-miR-6836-3p, hsa-miR-6727-3p, hsa-miR-449c-5p, hsa-miR-526b-3p, hsa-miR-487b-5p, hsa-miR-1321, hsa-miR-3197, hsa-miR-657, hsa-miR-5189-5p, hsa-miR-4694-5p, hsa-miR-196a-3p, hsa-miR-1468-3p, hsa-miR-766-3p, hsa-miR-150-3p, hsa-miR-548n, hsa-miR-302d-3p, hsa-miR-15a-5p, hsa-miR-6720-5p, hsa-miR-6785-5p, hsa-miR-6747-3p,
hsa-miR-4720-3p, hsa-miR-1205, hsa-miR-939-3p, hsa-miR-15b-5p, hsa-miR-873-5p, hsa-miR-612, hsa-miR-6760-5p, hsa-miR-4793-3p, hsa-miR-558, hsa-miR-548h-3p, hsa-miR-6787-3p, hsa-miR-6513-3p, hsa-miR-4253, hsa-miR-1297, hsa-miR-1255a, hsa-miR-103a-3p, hsa-miR-577, hsa-miR-372-5p, hsa-miR-4722-3p, hsa-miR-302b-3p, hsa-miR-6867-5p, hsa-miR-149-3p, hsa-miR-18a-5p, hsa-miR-30a-5p, hsa-miR-6501-3p,
hsa-miR-6756-5p, hsa-miR-335-5p, hsa-miR-6766-5p, hsa-miR-6847-3p, hsa-miR-26a-5p, hsa-miR-3162-5p, hsa-miR-302c-3p, hsa-miR-4468, hsa-miR-371a-5p, hsa-miR-101-3p, hsa-miR-6860, hsa-miR-372-3p, hsa-miR-5196-3p, hsa-miR-5680, hsa-miR-16-5p, hsa-miR-548f-5p, hsa-miR-1263, hsa-miR-4307, hsa-miR-6765-5p, hsa-miR-302e, hsa-miR-548x-5p, hsa-miR-449a, hsa-miR-4728-5p, hsa-miR-520f-3p, hsa-miR-6499-3p,
hsa-miR-449b-5p, hsa-miR-4279, hsa-miR-548d-3p, hsa-miR-661, hsa-miR-34b-5p, hsa-miR-93-5p, hsa-miR-107, hsa-miR-373-3p, hsa-miR-580-3p, hsa-miR-6744-5p, hsa-miR-636, hsa-miR-519d-3p, hsa-miR-548aw, hsa-miR-7110-5p, hsa-miR-6778-3p, hsa-miR-19a-3p, hsa-miR-548bb-3p, hsa-miR-3187-5p

microRNA set: substrate-dependent cell migration (GO:0006929)
